Nerve growth factor (NGF)
Therapeutic Target Database, clinical trial target

Gene: NGF
Synonyms: NGFB; Beta-nerve growth factor; Beta-NGF
Class: Growth factor
Function: Nerve growth factor is important for the development and maintenance of the sympathetic and sensory nervous systems. Extracellular ligand for the NTRK1 and NGFR receptors, activates cellular signaling cascades to regulate neuronal proliferation, differentiation and survival (Probable). The immature NGF precursor (proNGF) functions as ligand for the heterodimeric receptor formed by SORCS2 and NGFR, and activates cellular signaling cascades that lead to inactivation of RAC1 and/or RAC2, reorganization of the actin cytoskeleton and neuronal growth cone collapse. In contrast to mature NGF, the precursor form (proNGF) promotes neuronal apoptosis (in vitro) (By similarity). Inhibits metalloproteinase-dependent proteolysis of platelet glycoprotein VI. Binds lysophosphatidylinositol and lysophosphatidylserine between the two chains of the homodimer. The lipid-bound form promotes histamine relase from mast cells, contrary to the lipid-free form (By similarity).

Drugs by highest clinical status
Phase 3: Tanezumab (inhibitor); Fasinumab (inhibitor)
Phase 2/3: SAR164877 (modulator)
Phase 2: CERE-110 (modulator)
Phase 1/2: CXB-909 (modulator)
Phase 1: ABT-110 (modulator); NsG-0202 (modulator); MEDI-578 (modulator)
Terminated: Nerve growth factor (modulator)
